# Pfeiffer syndrome

Organism: Homo sapiens
Source: Rat Genome Database disease ontology annotations
Evidence codes: EXP inferred from experiment; IAGP association of genotype and phenotype; ISS sequence or structural similarity

An acrocephalosyndactylia that has material basis in mutations in the FGFR1 and FGFR2 gene which results in premature fusion located in skull.

Genes annotated directly (2):
- FGFR1 (fibroblast growth factor receptor 1): EXP from CTD; IAGP from ClinVar; IAGP from OMIM; 25 more
- FGFR2 (fibroblast growth factor receptor 2): EXP from CTD; IAGP from ClinVar; IAGP from OMIM; 21 more

Identifier: DOID:14705
Synonyms: acrocephalosyndactylia type V; acrocephalosyndactyly, type 5; acrocephalosyndactyly, type V; ACS5; ACS V; Noack syndrome
Parent terms: is a autosomal dominant disease; is a acrocephalosyndactylia
